C10orf95 (Homo sapiens): relations recorded in curated interaction databases

C10orf95 interacts with DDX39A (BioGRID) [PMID 32393512]; NUS1 (IntAct) [PMID 21572394].